GO term: regulation of nucleus organization
Species: Mus musculus
Database: Gene Ontology annotations
Description: Any process that modulates the frequency, rate or extent of nucleus organization.
Identifier: GO:1903353
Synonyms: regulation of nuclear organisation; regulation of nuclear organization
Parent terms: is a regulation of organelle organization
Regulates: regulates nucleus organization
Aspect: biological process
Evidence codes: IMP mutant phenotype; ISO sequence orthology

Genes annotated directly (2):
- Nfe2l1 (nuclear factor, erythroid derived 2,-like 1): acts upstream of or within, IMP PMID:22971132
- Syne1 (spectrin repeat containing, nuclear envelope 1): involved in, ISO
